# negative regulation of meiotic cell cycle process involved in oocyte maturation (GO:1904145)

Organism: Mus musculus
Source: miEAA, GO Annotations indirect mature

microRNAs (4):
mmu-miR-1839-3p, mmu-miR-129-5p, mmu-miR-215-5p, mmu-miR-192-5p
